# PMC2834616__F4

Organism: Homo sapiens
Source: Harmonizome dataset PFOCR Pathway Figure Associations 2023
Set type: pathway

EGR3 and miRNAs involving in signaling pathways and regulatory networks in schizophrenia and nervous system (Pathway Figure Optical Character Recognition, )

Genes (15):
ARC BCL2 BDNF DRD2 EGR1 EGR3 GABRA4 GAD1 GRIN1 GRM7 NGF NGFR NPY NRG1 YWHAH

Study: PMC2834616
Link: https://pfocr.wikipathways.org/figures/PMC2834616__F4.html
